Relations of Homo sapiens PITHD1 in MSigDB transcription factor motif sets, through Pathway Commons

PITHD1 has its expression controlled by NRF1.